Organism: Sus scrofa
Source: miEAA, miRBase Seed family mature

microRNAs (1):
ssc-miR-9792-5p

microRNA set: AAGUGGA
